# negative regulation of antifungal innate immune response (GO:1905035)

Organism: Homo sapiens
Source: miEAA, GO Annotations indirect mature

microRNAs (58):
hsa-miR-4438, hsa-miR-541-5p, hsa-miR-627-5p, hsa-miR-545-3p, hsa-miR-4668-3p, hsa-miR-520b-3p, hsa-miR-512-3p, hsa-miR-4713-5p, hsa-miR-302b-3p, hsa-miR-302a-3p, hsa-let-7b-5p, hsa-miR-302e, hsa-miR-520d-3p, hsa-miR-5089-5p, hsa-miR-26b-5p, hsa-miR-520h, hsa-miR-149-5p, hsa-miR-6838-5p, hsa-miR-7151-3p, hsa-miR-5589-5p, hsa-miR-33a-3p, hsa-miR-302c-3p, hsa-miR-520a-3p, hsa-miR-520c-3p, hsa-miR-150-5p,
hsa-miR-520g-3p, hsa-miR-92a-3p, hsa-miR-3671, hsa-miR-3148, hsa-miR-548e-5p, hsa-miR-2116-3p, hsa-miR-373-3p, hsa-miR-607, hsa-miR-16-5p, hsa-miR-4668-5p, hsa-miR-532-3p, hsa-miR-372-3p, hsa-miR-222-3p, hsa-miR-619-5p, hsa-miR-5584-5p, hsa-miR-15a-5p, hsa-miR-105-5p, hsa-miR-18a-3p, hsa-miR-6506-5p, hsa-miR-4731-5p, hsa-miR-424-5p, hsa-miR-497-5p, hsa-miR-520e-3p, hsa-miR-6078, hsa-miR-423-5p,
hsa-miR-103a-3p, hsa-miR-302d-3p, hsa-miR-548c-3p, hsa-miR-7853-5p, hsa-miR-15b-5p, hsa-miR-924, hsa-miR-186-3p, hsa-miR-195-5p
